Organism: Mus musculus (genes given as human orthologs)
Source: Harmonizome dataset MPO Gene-Phenotype Associations
Set type: phenotype
Association: gene-phenotype associations from phenotyping studies of knockout mice
Measurement: association by various assays depending on phenotype

Genes (174):
IRS1, PLAGL2, HSD3B7, SESN2, RAPGEF3, VLDLR, ADIPOQ, GYS2, TUB, LYPD3, FABP3, SIRT7, GPR26, PPARA, CAVIN1, OCA2, OSMR, NR3C1, SLC37A4, RRM2B, BRD2, APC, HRH1, FFAR1, CRH,
LEPR, MECP2, PRKCI, ABCA1, SIK3, LIPG, ACACB, LIPA, PRLH, AQP9, C3, SERPINA12, CLOCK, RSBN1, NR1H4, GPIHBP1, COL18A1, MGAT4A, DBI, GALR3, LCAT, LIPE, TRA2B, NCOA3, MIR378A,
CD36, IL10, APOB, SOCS2, GUCY2C, BCO2, IL21R, ACOT11, LDLR, SLC40A1, NOS2, ZEB1, HADH, KDM3A, ALPI, CEACAM1, LMF1, MIR122, GCK, MUC2, XDH, LAMB2, NOS1, SCP2, FGL1,
ADCYAP1, NQO1, CPT1C, NOS3, NR0B2, FGF21, OSBPL8, PANK1, SEC61A1, SLC5A10, PNPLA2, PRF1, CAV1, FOXA2, GPR12, OPA3, ADCY10, LIPC, ANKRD26, PEX11A, PPARG, SLC25A13, KCNA6, ALMS1, APOA5,
MTTP, SCARB1, STEAP4, AGPAT2, FADS2, NEIL1, SOAT2, PROX1, LMNA, RGN, AQP8, NCOA5, CRTC1, FFAR4, TXNIP, IL25, PRKAB2, UBE2B, TLR5, BHMT, OMA1, ABCG8, PLIN5, CSF2, LIPI,
CYP19A1, ABCG1, KMT2B, LDLRAP1, CHKA, WRN, CEP19, ADGRG6, IRS2, EGR1, FTO, PPARD, PPP1R3C, PDE3B, NUAK2, ALDH16A1, GPRC6A, BGLAP, NMU, APOA1, EPM2A, ERCC1, BSCL2, APOC1, ADIPOR1,
CEBPA, APOE, LPL, GNA11, PPARGC1B, ABHD5, CDKAL1, TRPC2, PCK1, ABCG5, LEP, GNAS, CPE, LPIN1, INSR, G6PC1, MYO7A, PCMT1, ECI1, PLVAP, CTH, PLSCR3, SIRT3, MC4R

Gene list: increased triglyceride level
greater concentration of naturally occurring esters of three fatty acids and glycerol; triglycerides are widespread in adipose tissue, commonly circulate in the blood in the form of lipoproteins, and are involved in the process of bidirectional transference of adipose fat and blood glucose with the liver (Mammalian Phenotype Ontology, MP_0005317)
Link: http://www.informatics.jax.org/searches/Phat.cgi?id=MP:0005317
